# SIGLEC6

Organism: Homo sapiens
Source: miEAA, miRTarBase mature

microRNAs (15):
- hsa-miR-3135b
- hsa-miR-1267
- hsa-miR-504-3p
- hsa-miR-6501-5p
- hsa-miR-143-5p
- hsa-miR-5698
- hsa-miR-4430
- hsa-miR-744-3p
- hsa-miR-122-5p
- hsa-miR-216a-5p
- hsa-miR-367-5p
- hsa-miR-6499-3p
- hsa-miR-3652
- hsa-miR-6787-3p
- hsa-miR-4423-5p
